# SLIT1

Organism: Homo sapiens
Source: miEAA, miRTarBase mature

microRNAs (40):
hsa-miR-6727-3p hsa-miR-1238-3p hsa-miR-4713-5p hsa-miR-6884-5p hsa-miR-6749-3p hsa-miR-6734-3p hsa-miR-92a-2-5p hsa-miR-4751 hsa-miR-570-3p hsa-miR-141-5p hsa-miR-3667-3p hsa-miR-660-3p hsa-miR-485-5p hsa-miR-3064-3p hsa-miR-6508-3p hsa-miR-5008-3p hsa-miR-6769b-5p hsa-miR-7157-3p hsa-miR-5787 hsa-miR-4722-3p hsa-miR-421 hsa-miR-4640-5p hsa-miR-1224-5p hsa-miR-5004-5p hsa-miR-4695-5p
hsa-miR-6769a-5p hsa-miR-4266 hsa-miR-5193 hsa-miR-4691-5p hsa-miR-670-3p hsa-miR-4726-5p hsa-miR-541-3p hsa-miR-6737-3p hsa-miR-1197 hsa-miR-4505 hsa-miR-6792-3p hsa-miR-629-3p hsa-miR-1324 hsa-miR-4779 hsa-miR-654-5p
